Ververi-Brady syndrome 1
Rattus norvegicus, Rat Genome Database disease ontology annotations

A disorder characterized by mild developmental delay, mild intellectual disability and speech delay, and mild dysmorphic facial features. (OMIM)

Identifier: DOID:9009176
Synonyms: QRICH1-RELATED CONDITION; VERBRAS1
Parent terms: is a intellectual disability; is a syndrome; is a Facies; is a Developmental Disabilities
Evidence codes: ISO sequence orthology

Genes annotated directly (1):
- Qrich1 (glutamine-rich 1): ISO from OMIM; ISO from ClinVar PMID:25741868
